Phenotype: peritoneum
Species: Danio rerio
Database: ZFIN single-gene phenotypes, by affected structure or process
Description: The serous membrane that lines the peritoneal cavity. The peritoneum secretes serous fluid which allows free movement of the peritoneum and the intraperitoneal organs.
Identifier: ZFA:0005120
Parent terms: is a serous membrane
Child terms with annotated genes: visceral peritoneum (1)
Aspect: zebrafish anatomy

Genes whose perturbation gives this phenotype (3):
- si:ch211-202p1.5 (si:ch211-202p1.5): (iridophore absent) edn3a<b1282/b1282> ZDB-PUB-180919-10
- ednrba (endothelin receptor type Ba): (iridophore absent) ednrba<b140/b140> ZDB-PUB-180919-10
- shoc2 (SHOC2 leucine rich repeat scaffold protein): (edematous) shoc2<uky101/uky101> ZDB-PUB-181018-7; (edematous) shoc2<uky102/uky102> ZDB-PUB-181018-7; (edematous) shoc2<uky102/+>; shoc2<uky101/+> ZDB-PUB-181018-7

Further genes annotated to more specific terms (1):
wif1
